GO term: corticosterone secretion
Species: Rattus norvegicus
Database: Gene Ontology annotations
Description: The regulated release of corticosterone into the circulatory system. Corticosterone is a 21-carbon steroid hormone of the corticosteroid type produced in the cortex of the adrenal glands.
Identifier: GO:0035934
Parent terms: is a organic hydroxy compound transport; is a glucocorticoid secretion
Aspect: biological process
Evidence codes: ISO sequence orthology

Genes annotated directly (2):
- Kcnq1 (potassium voltage-gated channel subfamily Q member 1): involved in, ISO
- Selenom (selenoprotein M): acts upstream of or within, ISO
